basal ganglia calcification, idiopathic, 7, autosomal recessive
Homo sapiens, GenCC gene-disease validity submissions

Identifier: MONDO:0032673

Genes (1):
- MYORG (myogenesis regulating glycosidase): strong (autosomal recessive, Genomics England PanelApp); definitive (autosomal recessive, Illumina) PMID:29910000 PMID:31009047; strong (autosomal recessive, Labcorp Genetics (formerly Invitae)) PMID:29910000 PMID:31009047; strong (semidominant, PanelApp Australia) PMID:29910000 PMID:30460687
